Organism: Homo sapiens
Source: MSigDB 2026.2.Hs, GO biological process

Members (7):
RRAS, RIN2, GFUS, LEF1, FUT1, CEACAM6, PLPP3

Set: GOBP_POSITIVE_REGULATION_OF_ENDOTHELIAL_CELL_MATRIX_ADHESION
positive regulation of endothelial cell-matrix adhesion
Exact source: GO:1904906
